microRNA set: SPTLC3
Species: Homo sapiens
Database: miEAA, miRTarBase mature

microRNAs (45):
hsa-miR-206, hsa-miR-1972, hsa-miR-4537, hsa-miR-6851-5p, hsa-miR-8064, hsa-miR-24-3p, hsa-miR-6514-5p, hsa-miR-4772-3p, hsa-miR-377-5p, hsa-miR-4684-3p, hsa-miR-4643, hsa-miR-181d-5p, hsa-miR-3689d, hsa-miR-4284, hsa-miR-181b-5p, hsa-miR-4650-5p, hsa-miR-1247-3p, hsa-miR-6880-5p, hsa-miR-662, hsa-miR-613, hsa-miR-642a-3p, hsa-miR-7847-3p, hsa-miR-7977, hsa-miR-122-5p, hsa-miR-181a-5p,
hsa-miR-383-3p, hsa-miR-891b, hsa-miR-4262, hsa-miR-4534, hsa-miR-7161-3p, hsa-miR-2276-3p, hsa-miR-21-5p, hsa-miR-6086, hsa-miR-1-3p, hsa-miR-181c-5p, hsa-miR-6799-5p, hsa-miR-564, hsa-miR-504-3p, hsa-miR-106a-3p, hsa-miR-6134, hsa-miR-506-5p, hsa-miR-8082, hsa-miR-544a, hsa-miR-642b-3p, hsa-miR-8485
